Disease: DiGeorge Syndrome
Organism: Homo sapiens
Source: DisGeNET, curated associations
Class: Disease or Syndrome
UMLS: C0012236

Associated genes (16):
- TBX1 (T-box transcription factor 1): score 1.00; CTD, GENOMICS_ENGLAND, ORPHANET, UNIPROT; 6 papers
- COMT (catechol-O-methyltransferase): score 0.60; CTD, ORPHANET; 1 papers
- CRKL (CRK like proto-oncogene, adaptor protein): score 0.52; CTD; 1 papers
- FGF8 (fibroblast growth factor 8): score 0.50; CTD; 1 papers
- DGCR (DiGeorge syndrome chromosome region): score 0.40; CTD; 0 papers
- HIRA (histone cell cycle regulator): score 0.40; ORPHANET; 1 papers
- DGCR6 (DiGeorge syndrome critical region gene 6): score 0.35; CTD; 0 papers
- DGCR2 (DiGeorge syndrome critical region gene 2): score 0.34; CTD; 0 papers
- DGCR8 (DGCR8 microprocessor complex subunit): score 0.34; CTD; 0 papers
- UFD1 (ubiquitin recognition factor in ER associated degradation 1): score 0.33; ORPHANET; 0 papers
- GP1BB (glycoprotein Ib platelet subunit beta): score 0.31; ORPHANET; 0 papers
- ARVCF (ARVCF delta catenin family member): score 0.30; ORPHANET; 0 papers
- RREB1 (ras responsive element binding protein 1): score 0.30; ORPHANET; 1 papers
- ESS2 (ess-2 spliceosome associated protein): score 0.30; CTD; 0 papers
- SEC24C (SEC24 homolog C, COPII component): score 0.30; ORPHANET; 1 papers
- JMJD1C (jumonji domain containing 1C): score 0.30; ORPHANET; 1 papers
